# terminal button organization

Organism: Mus musculus
Source: Gene Ontology annotations
Aspect: biological process
Evidence codes: IEA electronic annotation; IMP mutant phenotype; ISO sequence orthology; ISS sequence or structural similarity

A process that is carried out at the cellular level which results in the assembly, arrangement of constituent parts, or disassembly of a terminal button. A terminal button is the terminal inflated portion of the axon, containing the specialized apparatus necessary to release neurotransmitters.

Genes annotated directly (5):
- Chd4 (chromodomain helicase DNA binding protein 4): involved in, ISO; IEA
- Nlgn1 (neuroligin 1): involved in, IMP PMID:19628693; ISO
- Nlgn2 (neuroligin 2): involved in, ISS; ISO; IEA
- Slitrk3 (SLIT and NTRK-like family, member 3): acts upstream of or within, IMP PMID:29107521
- Snapin (SNAP-associated protein): acts upstream of or within, IMP PMID:19217378

Identifier: GO:0072553
Synonyms: bouton organization; presynaptic bouton organization; synaptic bouton organization; terminal bouton organization; terminal button organisation
Parent terms: is a presynapse organization
